vacuolar proton-transporting V-type ATPase, V1 domain
Aspergillus nidulans FGSC A4, Gene Ontology annotations

The V1 domain of a proton-transporting V-type ATPase found in the vacuolar membrane.

Identifier: GO:0000221
Synonyms: vacuolar hydrogen ion-transporting ATPase V1 domain
Parent terms: is a proton-transporting V-type ATPase, V1 domain; part of vacuolar proton-transporting V-type ATPase complex
Aspect: cellular component
Evidence codes: IBA biological aspect of ancestor; IEA electronic annotation

Genes annotated directly (5):
- ANIA_01211 (H(+)-transporting V1 sector ATPase subunit H): part of, IBA; IEA
- ANIA_01195 (H(+)-transporting V1 sector ATPase subunit C): part of, IBA; IEA
- ANIA_06232 (H(+)-transporting V1 sector ATPase subunit B): part of, IBA
- ANIA_00110 (H(+)-transporting V1 sector ATPase subunit D): part of, IEA
- ANIA_09107 (uncharacterized protein): part of, IBA
